# corticotropin hormone secreting cell differentiation

Organism: Danio rerio
Source: Gene Ontology annotations
Aspect: biological process
Evidence codes: IMP mutant phenotype

The process in which a relatively unspecialized cell acquires specialized structural and/or functional features of a corticotropic hormone secreting cell. An corticotropic hormone secreting cell is a basophil cell of the anterior pituitary that produces corticotropin.

Genes annotated directly (1):
- dmrta2 (DMRT like family A2): acts upstream of or within, IMP PMID:25489906

Identifier: GO:0060128
Synonyms: adrenocorticotrophic hormone secreting cell differentiation; adrenocorticotropic hormone secreting cell differentiation; corticotrope differentiation; corticotroph differentiation
Parent terms: is a cell differentiation; part of adenohypophysis development
